TNRC18P1 (Homo sapiens): relations recorded in curated interaction databases

TNRC18P1 interacts with DDX39A (BioGRID) [PMID 32393512].